Organism: Gallus gallus
Source: miRDB v6.0
Method: targets predicted by MirTarget, scored from 50 to 100; a score above 80 is most likely real

Predicted targets, score 80 to 90 (20):
ASCL1, BNC2, CBX7, CCDC85C, CD79B, DOCK5, HECW2, HOMER1, KCNS3, KIF3B, MBD3, NAA15, NRBF2, PDCD1LG2, SLC16A14, SMARCE1, SPATS2L, TLCD2, TPD52L1, ZNF652

Predicted targets, score 90 to 100 (5):
- CREB1 (cAMP responsive element binding protein 1)
- EIF1 (eukaryotic translation initiation factor 1)
- MKL2 (MKL1/myocardin like 2)
- PHACTR1 (phosphatase and actin regulator 1)
- SEPTIN7 (septin 7)

Transcript models since retired from RefSeq, score 80 or more (20):
- XM_004945071
- XM_015285073
- XM_015294779
- XM_015275826
- XM_015275827
- XM_004937069
- XM_015275822
- XM_015275830
- XM_015275821
- XM_015298031
- XM_004944560
- XM_015297322
- XM_426211
- XM_015294274
- XM_015294275
- XM_015289489
- XM_015296394
- XM_015275829
- XM_015275824
- XM_015284526

microRNA: gga-miR-23b-5p
